# TPM2

Organism: Homo sapiens
Source: Harmonizome dataset NURSA Protein-Protein Interactions
Set type: interacting protein
Association: protein-protein associations by co-occurrence of proteins in complexes recovered using IP-MS
Measurement: protein complex by immuno-precipitation followed by mass spectrometry

tropomyosin 2 (beta). This gene encodes beta-tropomyosin, a member of the actin filament binding protein family, and mainly expressed in slow, type 1 muscle fibers. Mutations in this gene can alter the expression of other sarcomeric tropomyosin proteins, and cause cap disease, nemaline myopathy and distal arthrogryposis syndromes. Alternatively spliced transcript variants encoding different isoforms have been found for this gene.[provided by RefSeq, Mar 2009] (NCBI Entrez Gene Database, 7169)

Genes (2):
- TPM4 (tropomyosin 4)
- TPM3 (tropomyosin 3)

Link: http://www.ncbi.nlm.nih.gov/gene/7169
